Organism: Rattus norvegicus
Source: Gene Ontology annotations
Aspect: molecular function
Evidence codes: IBA biological aspect of ancestor; IDA direct assay; IEA electronic annotation; ISO sequence orthology

Genes annotated directly (1):
- Minpp1 (multiple inositol-polyphosphate phosphatase 1): enables, IDA PMID:9359836; IBA; IEA; ISO

GO term: inositol-1,4,5,6-tetrakisphosphate 6-phosphatase activity
Catalysis of the reaction: 1D-myo-inositol 1,4,5,6-tetrakisphosphate + H2O = 1D-myo-inositol 1,4,5-trisphosphate + phosphate.
Identifier: GO:0030352
Parent terms: is a inositol tetrakisphosphate phosphatase activity
